Gene list: GOMF_1_ACYLGLYCEROPHOSPHOSERINE_O_ACYLTRANSFERASE_ACTIVITY
Species: Mus musculus
Database: MSigDB 2026.2.Mm, GO molecular function
Description: 1-acylglycerophosphoserine O-acyltransferase activity
Exact source: GO:0106263

Members (7):
Agpat3, Agpat5, Lpcat3, Lpcat4, Lpgat1, Mboat1, Mboat2
